Organism: Homo sapiens
Source: Harmonizome
Phenotype-causing gene mutations of human phenotypes from disease knowledgebases

## congenital symmetrical palmoplantar keratosis
Genes: SLURP1

## orthostatic hypotension due to autonomic dysfunction
Genes: LMNB1, TTR

## recurrent vulvovaginal candidiasis
Recurrent infection involving the vulva, vagina, and adjacent crural areas, whereby the causative agent belongs to the genus Candida. (Human Phenotype Ontology, HP_0012204)
Genes: CLEC7A

## neoplasm of the thymus
A tumor (abnormal growth of tissue) of the thymus. (Human Phenotype Ontology, HP_0100521)
Genes: AKT1, PTEN

## recurrent upper and lower respiratory tract infections
Genes: AICDA, UNG

## absent patellar reflexes
Absence of the knee jerk reflex, which can normally be elicited by tapping the patellar tendon with a reflex hammer just below the patella. (Human Phenotype Ontology, HP_0006844)
Genes: LIFR

## congenital ptosis
A ptosis characterized by eyelid drop present at birth. (Human Disease Ontology, DOID_0060261)
Genes: ZFHX4

## decreased finger mobility
Genes: HNRNPDL

## sparse lower eyelashes
Genes: SF3B4, TCOF1

## anterior radial head dislocation
A dislocation of the head of the radius from its socket in the elbow joint in an anterior direction. (Human Phenotype Ontology, HP_0005084)
Genes: IFITM5

## hypoplasia of the pharynx
Underdevelopment of the pharynx. (Human Phenotype Ontology, HP_0009555)
Genes: TCOF1

## first dorsal interossei muscle weakness
Genes: BSCL2, GARS1

## pectoralis hypoplasia
Underdevelopment of the pectoral muscle. (Human Phenotype Ontology, HP_0008998)
Genes: SALL4

## enlarged peripheral nerve
Increase in size of a peripheral nerve. This finding can be appreciated by palpation along the axis of the nerve. (Human Phenotype Ontology, HP_0012645)
Genes: LMNA

## short distal phalanx of the 5th finger
Hypoplastic/small distal phalanx of the fifth finger. (Human Phenotype Ontology, HP_0004227)
Genes: COL2A1, H19

## diffuse cerebellar atrophy
Diffuse unlocalised atrophy affecting the cerebellum. (Human Phenotype Ontology, HP_0100275)
Genes: BTD

## no social interaction
Genes: ACOX1

## urethral atresia
Congenital anomaly characterized by closure or failure to develop an opening in the urethra. (Human Phenotype Ontology, HP_0000068)
Genes: WNT3, ZIC3

## abdominal wall muscle weakness
Decreased strength of the abdominal musculature. (Human Phenotype Ontology, HP_0009023)
Genes: CYP27B1, SKI, VDR

## streaks of hyperkeratosis along each finger onto the palm
Genes: DSG1

## hypertrophic auricular cartilage
Genes: SLC26A2

## pterygium formation (nails)
Genes: DKC1, NOP10

## temporal cortical atrophy
Atrophy of the temporal cortex. (Human Phenotype Ontology, HP_0007112)
Genes: VCP

## enlarged flash visual evoked potentials
Genes: POMGNT1

## peripheral schwannoma
The presence of a peripheral schwannoma. (Human Phenotype Ontology, HP_0009593)
Genes: NF2

## aplasia/hypoplasia of the ovary
Aplasia or developmental hypoplasia of the ovary. (Human Phenotype Ontology, HP_0010462)
Genes: DHH, PTPN11

## recurrent deep vein thrombosis
Repeated episodes of the formation of a blot clot in a deep vein. (Human Phenotype Ontology, HP_0004850)
Genes: PLAT, SERPIND1

## persistent open anterior fontanelle
The anterior fontanelle generally ossifies by around the 18th month of life. A persistent open anterior fontanelle is diagnosed if closure is delayed beyond this age. (Human Phenotype Ontology, HP_0004474)
Genes: ATP7A, CTSK, RUNX2

## recurrent aspergillus infections
An increased susceptibility to Aspergillus infections, as manifested by a history of recurrent episodes of Aspergillus infections. (Human Phenotype Ontology, HP_0002724)
Genes: CYBA, CYBB, NCF1, NCF2

## short distal phalanx of the thumb
Hypoplastic (short) distal phalanx of the thumb. (Human Phenotype Ontology, HP_0009650)
Genes: PTCH1, PTCH2, SUFU


Collection: HPO Gene-Disease Associations
